Organism: Mus musculus (genes given as human orthologs)
Source: Harmonizome dataset MPO Gene-Phenotype Associations
Set type: phenotype
Association: gene-phenotype associations from phenotyping studies of knockout mice
Measurement: association by various assays depending on phenotype

Genes (39):
ABCG5, AHSP, ANK1, ATP4A, BNIP3L, CDK5RAP2, E2F4, EP300, EPOR, EXOC6, FECH, FOXP3, GIMAP1-GIMAP5, HBA1, HBZ, HK1, HMOX1, JAK1, JAK2, KLF1, LIG1, MAN2A1, MIR144, MIR451A, NFE2L2,
NPM1, NPRL3, PDGFRB, PRDX1, PRKAG1, RASA3, SLC11A2, SLC40A1, SPTA1, SPTB, TAL1, TF, TTC7A, UROS

Gene set: anisocytosis
Abnormally increased variability in the size of erythrocytes. (Human Phenotype Ontology, HP_0011273)
Link: http://www.informatics.jax.org/searches/Phat.cgi?id=MP:0002642
